Disease: Gilles de la Tourette syndrome
Species: Homo sapiens
Database: DisGeNET, curated associations
UMLS: C0040517
Class: Disease or Syndrome

Associated genes (4):
- SLITRK1 (SLIT and NTRK like family member 1): score 0.70; CTD; 0 papers
- HDC (histidine decarboxylase): score 0.68; CTD; 0 papers
- DRD3 (dopamine receptor D3): score 0.33; CTD; 1 papers
- CHD2 (chromodomain helicase DNA binding protein 2): score 0.30; GENOMICS_ENGLAND; 1 papers
